Organism: Homo sapiens
Source: ChEA3, GTEx co-expression library
Content: the 300 genes whose expression follows the factor's most closely across GTEx samples

Co-expressed genes (300):
ACTR3B, CNNM1, YJEFN3, NSG2, HIPK4, SH2D5, ERICH3, JAKMIP1, ISLR2, DISP3, ABHD8, WASF1, STK32C, KLHL35, SLC32A1, CACNA1E, PIANP, PRMT8, CAMKV, CELF5, SPEF1, NECAB2, NCDN, CALM3, RIMS4,
C1QTNF4, HAR1B, GAD2, BSCL2, ST8SIA3, PPP1R7, CSMD1, SERP2, DLX6, NOL4, CCDC106, FBXL16, GRIN2B, PPP4R4, RPRML, DLGAP3, CYP46A1, DLG4, TCEAL5, EFNB3, LINC01551, DLGAP2, DCTN1-AS1, RNFT2, WNT8A,
LRRTM1, KCTD13, SYT16, SORCS3, LMTK3, ANKRD19P, HABP4, PLPPR3, PIN1, LRRC7, HTR6, KCTD17, KNCN, MYT1L, MAP7D2, MAPRE3, GAD1, SMIM45, DACH2, AKAP5, PTPN5, JPH4, NYAP1, GNAL, HRH3,
KHDC1L, GABRB3, LINC02525, KLHDC3, SOX1-OT, LRTM2, LIN28B-AS1, RGS7, GRIK5, BTRC, BEX2, PARD6A, DYNLT2B, NEURL1, TMEM130, LNP1, SNTG1, SYT5, SOWAHA, CHRNB2, SIK3, DPF1, NUDT11, SHISA7, LRRTM3,
SPATA2, SNX32, NME5, DGKB, FAM216A, ADGRB2, LINC01122, FRRS1L, TRIM17, C4orf50, ZNF571-AS1, CFAP20DC-AS1, CDK5R2, SLC25A41, CTXN1, TUNAR, KCNK4, PRRT3, TCEA2, LINC01664, GUCA1A, PTPRN2, PRKCG, HSPBP1, PPP2R2B,
ZNF428, GPR158-AS1, ARPP21, TSPAN7, SYNPR, KIRREL3, LAMP5, FAM135B, KCNQ2, STRIP2, DDX25, SRSF12, ERI3, TRIM37, C2orf80, CSMD3, ITPKA, KLHDC9, CLVS1, IQSEC2, TUSC2, RNF157, BAIAP2-DT, ARPP19, ANKRD34C-AS1,
RBFOX1, RAPGEF4-AS1, GRIN1, KCNF1, EVI5L, LINC00290, DNAJC18, CDK5, CAMK1G, BEX1, FOXG1, PLPPR5, TBC1D26, GABRA4, TAGLN3, GNL1, ABCB9, NKIRAS1, PPP3CA, CENPVL3, MIMT1, TCEAL2, PNMA8A, NSF, LGI1,
GIT1, EHMT2, CGREF1, GPR6, SP9, CACNG4, MAGEE1, CASKIN1, PSD, SLC25A23, PRKCB, LRRTM2, GPR45, KCNIP1, INSYN2A, NRSN1, GABRA5, PLPPR4, TSPYL1, KHDRBS2, CHCHD6, AMZ2P1, PPP3R1, PRKCZ, MZT1,
B4GAT1, ANKRD45, SCN3A, FAIM2, FAM120A2P, HPCA, ABI2, MAP3K10, NGEF, ANKS1B, FBLL1, PNMA1, PNMA5, ARHGAP33, JPH3, LRRN1, WNT10B, PCDH8, OTOF, SVOP, ICAM5, NUDCD3, OPRK1, ACTL6B, ARL6,
CELF4, ARNT2, CDKL2, BRINP1, LINC02304, DRD1, HPCAL4, EFR3B, GNG7, HTR2C, C11orf97, ASPNAT, USP11, TSPYL4, SCN2B, VSTM2A, TMEM59L, CXXC4-AS1, SEC61A2, SEZ6, THRA, KCNQ3, PREPL, SYNJ1, AJAP1,
PNMA2, CDH8, SYN3, STMN3, ATP9A, LRRC4B, PHYHIP, LANCL2, IQCE, CDIP1, FAM169A, LINC01616, PJA1, DCX, FBXL19, ARHGEF9, CACNG3, NETO2, BTBD10, MORN4, CSRNP3, TMEM240, ATP2B1-AS1, BEX5, CACNA1B,
ARF3, PDE1B, DPP6, PPP1R16B, KCNH4, AMN1, MAP2, MAP6, LINC01649, SLC22A17, TDRKH, THOP1, BTBD8, GRIA2, TLCD3B, KATNB1, CFAP36, AP4S1, PCP4, LINC01250, DZIP1, GRM7, LINC01963, CDK5R1, PDZD4

Transcription factor: MSANTD1 (Myb/SANT DNA binding domain containing 1)
